Organism: Mus musculus
Source: miEAA, miRTarBase mature

microRNAs (7):
- mmu-miR-7b-5p
- mmu-miR-30e-5p
- mmu-miR-743a-3p
- mmu-miR-15a-5p
- mmu-miR-181a-5p
- mmu-miR-5119
- mmu-miR-743b-3p

microRNA set: Sv2b
